ZNF408 (zinc finger protein 408)
Homo sapiens, ChEA3, ARCHS4 co-expression library

Content: the 300 genes whose expression follows the factor's most closely across public RNA-seq samples

Co-expressed genes (300):
ADRM1, NHP2, PPP4C, GRWD1, SNRPB, TSSC4, IFRD2, BRMS1, COPE, LMAN2, PPP1CA, THOC6, EIF6, CTNNBL1, DDX39A, WDR18, ARF1, SLC75A1, SF3B4, AUP1, AURKAIP1, RBM42, POP7, ZNF175, SEC13,
PRELID1, MRPL12, SLC3A2, NR1H2, KNOP1P1, C1QBP, UQCRC1, SCAMP3, YIF1A, EIF3G, NUBP2, RPL8, PUF60, CD320, PQBP1, BAK1, LYPLA2, SLC25A6, POR, UBXN1, MED26, DDX49, RALY, CDK2AP2, NCBP2AS2,
MRPL38, DPP3, RUVBL2, SIVA1, TARBP2, ACTB, CHCHD2, MYDGF, SHISA5, FARSA, IMP3, NOC4L, ATG101, TALDO1, THOC3, EIF4EBP1, EGLN2, MRPS34, PRPF31, HM13, SRM, ZNF581, SCO2, IMPDH1, SERTAD1,
ITPA, RNH1, TBCC, PYCARD, MRPL28, TRIB3, SLC66A1, MLF2, TRMT61A, CCDC124, CITED2, RPS5, SGTA, CYC1, RNPS1, SART1, CDC34, AP5Z1, SNAPC2, CLP1, ZNF668, DNAJB11, CCDC86, ABT1, DUS3L,
FPGS, CYBA, CORO1B, SSNA1, TUFM, ARHGEF12, SERTAD3, SHKBP1, EIF4A3, AIP, IMP4, PSMC3, ZNF296, ESS2, NDUFV1, TMED9, ZSCAN5B, SQSTM1, CHMP1A, PSMD8, LSM10, PFN1, PRAMEF4, ATP5F1B, ARMC6,
ZGPAT, KCTD5, HSD17B10, MRPS2, NUDC, EIF5A, SF3B5, RPL18, RPS6KB2, KTI12, FOXR1, RCE1, TBC1D10A, GET4, SCAND1, RNF126, GPS1, ZYX, MCRS1, RRP9, RPS19BP1, RAB35, KEAP1, IPO4, AAMP,
RPUSD1, TOM1, SLC25A1, GUK1, TPRX2, BCAP31, FLOT2, MRPL41, TPD52L2, GNB2, EDC4, YJU2, MLST8, TWF2, PMF1, PRAMEF19, MRPL37, GPATCH3, CTU2, JOSD2, HSF1, ZDHHC12, POLR2E, CFL1, TMEM115,
YDJC, ATP6V0B, ZC3H3, GPR132, FRAT2, TSPO, NINJ1, GFUS, TPRA1, OTUB1, LIMD2, HSPBP1, CLIC1, NSUN5, OSER1, MRPL11, IL24, PRAMEF15, PSMC4, PTGES2, RBM14, PSMA7, MBOAT7, MIIP, GET3,
RNF114, MRPS26, WDR46, MAD2L2, NOB1, TPRX1, IDH3B, DDX28, FASTK, ZNF574, DOK1, PLIN3, PRAMEF25, JAGN1, MAF1, RAB5C, NTMT1, OGFR, PRAMEF11, RITA1, RAB1B, PSMD4, EXOSC5, SF3A2, RRP1,
DCAF15, DUXA, PRMT1, KLF16, UBALD1, ECH1, NAPA, DRAP1, TRABD, MED16, SPNS1, MTMR14, IL33R, CDC42EP2, TFPT, MRPS24, TIMM17B, OAZ1, ELOF1, NT5C, SIPA1, YIPF3, TMEM11, TMX2, WDFY3,
CLPP, RHOG, ATG2A, RBCK1, TSEN34, REEP4, PRAMEF5, PSMB1, RNF167, ARHGAP21, PPRC1, IRF2BP1, MTX1, UBE2J2, EMC6, STUB1, GTF3C5, ARF5, RNF113A, DOHH, AP2S1, MACF1, POLRMT, EEF1D, MBD3L2,
SIRT6, RPS20P25, PSMD2, DDX56, PRAMEF18, PIM3, LEUTX, SRRT, NOC2L, PRAMEF6, TMUB1, SCYL1, POLD2, PRAMEF22, ZNF416, MRPL4, RPS2P5, UBC, ZNF787, YRDC, HNRNPF, PES1, BOP1, CCDC97, HPS6
